Transcription factor: PDX1 (pancreatic and duodenal homeobox 1)
Species: Homo sapiens
Database: ChEA3 tissue library, muscle
Content: genes co-expressed with the factor in samples of this tissue

Co-expressed genes (300):
SFTA3 RADX ZIC5 BARHL2 RP6-24A23.6 NKX2-8 IRS4 ZIC2 RPS2 CKMT1B SPDYC CRYGD NKX2-1 MNX1 CDC7 RP5-862P8.2 SLAIN1 RBM11 MAP7D2 HOXD13 FOXB1 FOXC1 DMBX1 EXO1 H2BW1
PARP1 DLX4 NKX2-2 MAGEB2 FOXG1 FANCI GSTM3P1 FOXRED2 FANCD2 RP11-746P2.3 RFC5 NUP210 CBY2 NKX2-4 CKMT1A HMGN2 NUP62CL DHFR PLAC1 GLA UTF1 BLM SMC1A BEX5 USP1
CARMIL3 RP11-819M15.2 NMU CDC25A CSNK1E HMX2 SCML2 PRDM13 AP000936.1 RNF138 BCOR FANCA CDT1 GFI1 RPS4X DTL YWHAE GLB1L2 LBR MAPK8IP2 MYBL2 UPF3B ASF1B CASP2 RRP1B
EN2 NCAPG2 KLRG2 NCAPD3 RFC3 ANKRD34B ALG6 PRR14 E2F2 SEPTIN3 TP73 CD19 PRSS30P AGK TICRR CAMKV ZIC3 PYGL ZWINT EEF1G HAUS6 CDK2 MAP7 DCLRE1A HEY1
RNASEH2A CDC45 NUP205 RAB6D CRYGFP EME1 LARGE2 ZBTB33 HMGN2P31 MCM4 CALCB CDC6 E2F6P4 RHBDL3 RAD54L MYT1 SYNGR4 HMX1 AC007919.18 RAD51AP1 NKRF NEMP1 GRID2IP SLC27A2 DDX12P
BEND4 SCML1 RBBP7 TIMELESS DUSP9 RPL4 SP9 BORA ERO1B RP11-599J14.2 HDAC1 RNF40 FMR1 MCM3 HMGN2P6 MAGEB18 HOXD10 RFC2 NUP133 MZT1 PCNA POU3F2 LIG1 DONSON TROAP
DDX11 HPRT1 ZNF24 SLC35B4 RPL7A HOXA5 P2RX2 FAM199X RUMY4 MCM10 SASS6 TMEM106C RDM1 LMX1B GLO1 PRC1 ERCC6L HNRNPA1 NUSAP1 SRP9 SERBP1 PMAIP1 H1-0 HMGN1 COCH
PRSS16 BRCA1 RECQL4 TUBB4A RP11-22B23.1 NCAPH MDC1 RPL36A MAD2L1 PABIR2 DARS2 ZNF503 DACH1 MCM2 TCOF1 EDARADD SMC4 RBBP4 ARF1 RP11-659G9.1 PAX9 PRELID1P1 MOSPD1 GPRASP2 GINS1
GPR27 PKMYT1 POLA2 PHGDH GPR180 YARS1 HNRNPA2B1 ESPL1 ACAD11 FEN1 CNOT6 RBM26 AC091654.7 RHOXF1P3 SLC25A35 SPINK2 XRCC6 CHTF18 SMIM45 CDCA5 JPT2 HOXB9 RRM2P3 MIS18A RPL7L1
BARX2 NUCKS1 GLDC AD000091.3 CBS ASNS LRCH2 POU4F1 TOMM20 CENPU FIGNL1 RFC4 FOXM1 DEPDC1 EMX1 MMD2 RP11-889L3.4 CCSAP DSN1 DIS3 IQGAP3 GRK6 RUMY2 SNX10 PPP1R8
INTS14 RPRD1A CDK1 PHF6 IPO9 FBXO5 ARHGEF39 KRT222 NEIL3 TUBG1 HOOK1 C1orf35 RPL39 POLE BEX2 SNRPB SOWAHA MCM7 ATAD5 TUBA1B RPA2 HASPIN RPL5 CCT4 GTPBP3
VHL RUMY1 PTGES3 FANCG TOP2A RCCD1 RBBP8 POM121L2 CAMSAP3 TTF2 SDE2 PSPC1P2 HELLS TXLNG RP11-82H13.2 RRM1 SSRP1 SUZ12 KIF4A CSE1L MSH2 ZBED10P CDCA7 TCF19 TAF5L
